oculocutaneous albinism type VI
Rattus norvegicus, Rat Genome Database disease ontology annotations

An oculocutaneous albinism that has material basis in an autosomal recessive null mutation of the SLC24A5 gene on chromosome 15q21.1.

Identifier: DOID:0080614
Synonyms: OCA6; oculocutaneous albinism-6; OCULOCUTANEOUS ALBINISM TYPE 6; SLC24A5-RELATED CONDITION; SLC24A5-RELATED DISORDERS
Parent terms: is a Nonsyndromic Oculocutaneous Albinism
Child terms with annotated genes: Skin/Hair/Eye Pigmentation, Variation In, 4 (1)
Evidence codes: ISO sequence orthology

Genes annotated directly (1):
- Slc24a5 (solute carrier family 24 member 5): ISO from OMIM; ISO from ClinVar PMID:28492532
